Disease: childhood medulloblastoma
Species: Rattus norvegicus
Database: Alliance of Genome Resources disease annotations
Identifier: DOID:3869
Synonyms: childhood medulloblastomas; pediatric medulloblastoma
Parent terms: is a medulloblastoma
Evidence codes: IEA electronic annotation

Associated genes (3):
- Ddx3 (DEAD-box helicase 3): implicated via orthology, IEA based on DED1 (Sce)
- Ddx3x (DEAD-box helicase 3, X-linked): implicated via orthology, IEA based on DED1 (Sce)
- Ddx3y (DEAD box helicase 3, Y-linked): implicated via orthology, IEA based on DED1 (Sce)
